# Argatroban Action Pathway

Organism: Mus musculus
Source: SMPDB, Enrichment Map gene sets
Note: members projected from human orthologs

Genes (20):
Col1a1, F10, F11, F12, F13a1, F13b, F2, F3, F5, F7, F8, F9, Fga, Fgb, Fgg, Ggcx, Klkb1, Plat, Plg, Vkorc1

Identifier: SMP0000276
